# T cell tolerance induction

Organism: Canis lupus familiaris
Source: Gene Ontology annotations
Aspect: biological process
Evidence codes: IBA biological aspect of ancestor; IEA electronic annotation

A process involving any mechanism for tolerance induction in T cells.

Genes annotated directly (1):
- ICOS (inducible T cell costimulator): involved in, IBA; IEA

Further genes annotated to more specific terms (1):
AIRE

Identifier: GO:0002517
Synonyms: T lymphocyte tolerance induction; T-cell tolerance induction; T-lymphocyte tolerance induction
Parent terms: is a tolerance induction
Child terms with annotated genes: peripheral T cell tolerance induction (1)
